# ZNF572 (zinc finger protein 572)

Organism: Homo sapiens
Source: DoRothEA, low-confidence levels D and E
Confidence scale: A (highest, curated) to E (lowest, predicted from motifs or co-expression)

Confidence E, positive mode of regulation (104):
- ABHD10 (abhydrolase domain containing 10, depalmitoylase)
- ARFIP1 (ARF interacting protein 1)
- ARIH2OS (ARIH2 opposite strand lncRNA)
- ARPIN (actin related protein 2/3 complex inhibitor)
- ASTE1 (asteroid structure-specific endonuclease 1)
- BBS10 (Bardet-Biedl syndrome 10)
- C17orf75 (chromosome 17 open reading frame 75)
- C4orf36 (chromosome 4 open reading frame 36)
- C5 (complement C5)
- C8orf44 (chromosome 8 putative open reading frame 44)
- CARF (calcium responsive transcription factor)
- CCDC121 (coiled-coil domain containing 121)
- CCDC15 (coiled-coil domain containing 15)
- DET1 (DET1 partner of COP1 E3 ubiquitin ligase)
- DUS4L (dihydrouridine synthase 4 like)
- ELAC1 (elaC ribonuclease Z 1)
- ELMOD2 (ELMO domain containing 2)
- ENTPD5 (ectonucleoside triphosphate diphosphohydrolase 5)
- ERI2 (ERI1 exoribonuclease family member 2)
- FAM218A (family with sequence similarity 218 member A)
- FGFBP3 (fibroblast growth factor binding protein 3)
- FPGT (fucose-1-phosphate guanylyltransferase)
- GIN1 (gypsy retrotransposon integrase 1)
- HELQ (helicase, POLQ like)
- HEXIM2 (HEXIM P-TEFb complex subunit 2)
- HFE (homeostatic iron regulator)
- HLCS (holocarboxylase synthetase)
- IRAK1BP1 (interleukin 1 receptor associated kinase 1 binding protein 1)
- JRKL (JRK like)
- KCTD18 (potassium channel tetramerization domain containing 18)
- KLHL27 (kelch like family member 27)
- MAP10 (microtubule associated protein 10)
- MBLAC2 (metallo-beta-lactamase domain containing 2)
- MCM9 (minichromosome maintenance 9 homologous recombination repair factor)
- MRPS14 (mitochondrial ribosomal protein S14)
- NAPEPLD (N-acyl phosphatidylethanolamine phospholipase D)
- NDUFAF6 (NADH:ubiquinone oxidoreductase complex assembly factor 6)
- NVL (nuclear VCP like)
- OARD1 (O-acyl-ADP-ribose deacylase 1)
- ORC5 (origin recognition complex subunit 5)
- OSGEPL1 (O-sialoglycoprotein endopeptidase like 1)
- PEX7 (peroxisomal biogenesis factor 7)
- POC5 (POC5 centriolar protein)
- PTCD2 (pentatricopeptide repeat domain 2)
- RAD51D (RAD51 paralog D)
- RBM43 (RNA binding motif protein 43)
- RBM45 (RNA binding motif protein 45)
- SCYL3 (SCY1 like pseudokinase 3)
- SETMAR (SET and mariner transposase domain methyltransferase)
- SFR1 (SWI5 dependent homologous recombination repair protein 1)
- SLC24A1 (solute carrier family 24 member 1)
- SPMIP4 (sperm microtubule inner protein 4)
- TEFM (transcription elongation factor, mitochondrial)
- THAP6 (THAP domain containing 6)
- TIGD2 (tigger transposable element derived 2)
- TIGD6 (tigger transposable element derived 6)
- TMEM128 (transmembrane protein 128)
- TMEM218 (transmembrane protein 218)
- TMEM220 (transmembrane protein 220)
- TMEM260 (transmembrane protein 260)
- WDR5B (WD repeat domain 5B)
- WDR88 (WD repeat domain 88)
- YAE1 (YAE1 maturation factor of ABCE1)
- ZBED8L (ZBED8 like)
- ZBTB26 (zinc finger and BTB domain containing 26)
- ZFP3 (ZFP3 zinc finger protein)
- ZFP62 (ZFP62 zinc finger protein)
- ZKSCAN3 (zinc finger with KRAB and SCAN domains 3)
- ZKSCAN4 (zinc finger with KRAB and SCAN domains 4)
- ZKSCAN7 (zinc finger with KRAB and SCAN domains 7)
- ZNF132 (zinc finger protein 132)
- ZNF138 (zinc finger protein 138)
- ZNF14 (zinc finger protein 14)
- ZNF175 (zinc finger protein 175)
- ZNF19 (zinc finger protein 19)
- ZNF197 (zinc finger protein 197)
- ZNF214 (zinc finger protein 214)
- ZNF226 (zinc finger protein 226)
- ZNF253 (zinc finger protein 253)
- ZNF268 (zinc finger protein 268)
- ZNF28 (zinc finger protein 28)
- ZNF311 (zinc finger protein 311)
- ZNF396 (zinc finger protein 396)
- ZNF397 (zinc finger protein 397)
- ZNF501 (zinc finger protein 501)
- ZNF585B (zinc finger protein 585B)
- ZNF594 (zinc finger protein 594)
- ZNF599 (zinc finger protein 599)
- ZNF606 (zinc finger protein 606)
- ZNF619 (zinc finger protein 619)
- ZNF623 (zinc finger protein 623)
- ZNF624 (zinc finger protein 624)
- ZNF627 (zinc finger protein 627)
- ZNF691 (zinc finger protein 691)
- ZNF7 (zinc finger protein 7)
- ZNF717 (zinc finger protein 717)
- ZNF763 (zinc finger protein 763)
- ZNF776 (zinc finger protein 776)
- ZNF780A (zinc finger protein 780A)
- ZNF790 (zinc finger protein 790)
- ZNF816 (zinc finger protein 816)
- ZNF844 (zinc finger protein 844)
- ZSCAN12 (zinc finger and SCAN domain containing 12)
- ZSCAN26 (zinc finger and SCAN domain containing 26)
